Compound: CHEMBL211378
Species: Homo sapiens
Database: DSigDB
Evidence: kinase inhibitor profiling, Roche panel

Targets (1):
- FLT1 (fms related receptor tyrosine kinase 1): Ki 10.0 nM
